Elevated expression in liver (tissue) (part 2 of 2)
Homo sapiens, Human Protein Atlas

Genes, continued:
- SLC25A20: (tissue enhanced, 138.7 nTPM)
- CYP4F2: (tissue enhanced, 155.9 nTPM)
- FRRS1 (ferric chelate reductase 1): (tissue enhanced, 26.7 nTPM)
- GGT1: (tissue enhanced, 103.5 nTPM)
- CFHR5: (tissue enriched, 156.2 nTPM)
- A1CF: (tissue enriched, 143.1 nTPM)
- ACSM2B: (group enriched, 509.8 nTPM)
- PRG4: (tissue enhanced, 173.7 nTPM)
- SLC30A10: (group enriched, 44.2 nTPM)
- HLF: (tissue enhanced, 114.4 nTPM)
- CIDEB: (tissue enhanced, 448.3 nTPM)
- SLC10A1: (tissue enriched, 399.1 nTPM)
- MTTP (microsomal triglyceride transfer protein): (group enriched, 249.2 nTPM)
- COLEC10: (tissue enriched, 61.4 nTPM)
- FURIN: (tissue enhanced, 196.7 nTPM)
- ST6GAL1 (ST6 beta-galactoside alpha-2,6-sialyltransferase 1): (group enriched, 463.6 nTPM)
- HHEX: (tissue enhanced, 88.1 nTPM)
- TMEM97: (tissue enhanced, 105.9 nTPM)
- ANGPTL3 (angiopoietin like 3): (tissue enriched, 631.8 nTPM)
- ENSG00000259171: (tissue enhanced, 107.6 nTPM)
- CYP4F11: (tissue enhanced, 67.3 nTPM)
- LBP: (tissue enriched, 1320.7 nTPM)
- FGL1: (tissue enriched, 3863.2 nTPM)
- KNG1: (tissue enriched, 2986.1 nTPM)
- SAA2 (serum amyloid A2): (tissue enriched, 31118.2 nTPM)
- CLEC4G: (tissue enhanced, 51.0 nTPM)
- BHMT (betaine--homocysteine S-methyltransferase): (group enriched, 1067.7 nTPM)
- TSKU (tsukushi, small leucine rich proteoglycan): (tissue enhanced, 222.0 nTPM)
- GMNC: (tissue enhanced, 3.9 nTPM)
- CYP8B1: (tissue enriched, 378.2 nTPM)
- IGFALS: (tissue enriched, 112.7 nTPM)
- LECT2: (tissue enriched, 445.4 nTPM)
- GLYATL3: (tissue enhanced, 1.1 nTPM)
- VKORC1: (tissue enhanced, 525.5 nTPM)
- PDE11A: (tissue enhanced, 5.9 nTPM)
- SFXN5: (tissue enhanced, 37.1 nTPM)
- STARD10: (tissue enhanced, 710.4 nTPM)
- C8B: (tissue enriched, 607.6 nTPM)
- MGMT: (tissue enhanced, 125.9 nTPM)
- CYP2J2: (group enriched, 136.7 nTPM)
- SMIM14: (tissue enhanced, 110.6 nTPM)
- TMEM53: (tissue enhanced, 56.1 nTPM)
- ACSM2A: (group enriched, 350.0 nTPM)
- MVK: (tissue enhanced, 58.8 nTPM)
- MARCO: (tissue enhanced, 88.8 nTPM)
- FH: (tissue enhanced, 252.7 nTPM)
- CYP4F3 (cytochrome P450 family 4 subfamily F member 3): (group enriched, 217.9 nTPM)
- PKLR: (tissue enhanced, 86.5 nTPM)
- AGMAT: (group enriched, 58.0 nTPM)
- CCL15: (group enriched, 40.2 nTPM)
- UGT3A1: (group enriched, 54.2 nTPM)
- ASGR2: (tissue enriched, 559.0 nTPM)
- SULT1A1: (tissue enhanced, 191.2 nTPM)
- COBLL1: (tissue enhanced, 100.6 nTPM)
- AQP9: (tissue enriched, 657.2 nTPM)
- PGRMC1: (tissue enhanced, 633.3 nTPM)
- SCD: (tissue enhanced, 546.1 nTPM)
- CEBPA: (group enriched, 198.2 nTPM)
- NUDT7: (tissue enhanced, 65.6 nTPM)
- ACAA1: (group enriched, 616.3 nTPM)
- SC5D: (tissue enhanced, 367.9 nTPM)
- ETFDH: (tissue enhanced, 148.9 nTPM)
- FGA: (tissue enriched, 17201.5 nTPM)
- DPYS (dihydropyrimidinase): (group enriched, 446.6 nTPM)
- EFNA2: (group enriched, 12.6 nTPM)
- PHYH: (tissue enhanced, 624.2 nTPM)
- ARID3C: (tissue enriched, 10.0 nTPM)
- DHRS3: (tissue enhanced, 238.1 nTPM)
- TMEM82: (tissue enhanced, 55.1 nTPM)
- TMPRSS9: (group enriched, 4.1 nTPM)
- C1R: (tissue enhanced, 1733.3 nTPM)
- SLC35D1: (tissue enhanced, 69.9 nTPM)
- LCAT: (tissue enriched, 275.5 nTPM)
- F5: (group enriched, 164.8 nTPM)
- ADGRG6: (tissue enhanced, 67.2 nTPM)
- PAQR9: (tissue enhanced, 9.6 nTPM)
- LRP5: (tissue enhanced, 122.3 nTPM)
- FAM149A: (tissue enhanced, 46.8 nTPM)
- C4BPB: (tissue enriched, 440.2 nTPM)
- SLC43A3: (tissue enhanced, 134.9 nTPM)
- A1BG (alpha-1-B glycoprotein): (tissue enriched, 565.1 nTPM)
- CA5A: (tissue enriched, 30.1 nTPM)
- GOLT1A: (tissue enriched, 217.2 nTPM)
- PSAT1: (tissue enhanced, 250.5 nTPM)
- BCO2: (tissue enhanced, 48.9 nTPM)
- RNF128: (tissue enhanced, 116.5 nTPM)
- CLEC1B: (tissue enriched, 74.8 nTPM)
- TM4SF5: (group enriched, 190.2 nTPM)
- ASL: (tissue enriched, 356.0 nTPM)
- SALL1: (tissue enhanced, 34.3 nTPM)
- CHRD: (tissue enhanced, 124.3 nTPM)
- BKGD: (group enriched, 241.6 nTPM)
- ACAT1: (tissue enhanced, 905.7 nTPM)
- APOB: (group enriched, 1114.1 nTPM)
- PAH: (group enriched, 1316.7 nTPM)
- TRIB3: (tissue enhanced, 80.6 nTPM)
- CHDH: (tissue enhanced, 33.2 nTPM)
- SELENOP: (group enriched, 5860.1 nTPM)
- SLC7A2: (tissue enhanced, 165.3 nTPM)
- NLRP11 (NLR family pyrin domain containing 11): (tissue enhanced, 1.0 nTPM)
- GBA3: (group enriched, 211.1 nTPM)
- VWCE: (tissue enhanced, 16.3 nTPM)
- HAO1: (tissue enriched, 568.2 nTPM)
- ART4: (tissue enhanced, 49.7 nTPM)
- GK: (tissue enhanced, 66.9 nTPM)
- MCRIP2: (tissue enhanced, 57.1 nTPM)
- HMGCS2 (3-hydroxy-3-methylglutaryl-CoA synthase 2): (tissue enriched, 2275.9 nTPM)
- PTP4A1: (tissue enhanced, 533.7 nTPM)
- LDHD: (tissue enhanced, 126.0 nTPM)
- ANGPTL4: (tissue enhanced, 176.8 nTPM)
- GOT2: (group enriched, 300.5 nTPM)
- UGT1A3: (tissue enriched, 63.7 nTPM)
- GRHPR: (tissue enhanced, 610.0 nTPM)
- GPRC5C: (tissue enhanced, 162.9 nTPM)
- PCBD1: (tissue enhanced, 488.2 nTPM)
- ALDH3A2: (tissue enhanced, 269.4 nTPM)
- GPHN: (tissue enhanced, 58.3 nTPM)
- FGF21: (tissue enriched, 79.4 nTPM)
- PLGLB2: (tissue enriched, 122.6 nTPM)
- TMEM176A: (group enriched, 1277.5 nTPM)
- TDO2: (tissue enriched, 739.5 nTPM)
- CYP2C18: (tissue enhanced, 184.2 nTPM)
- TRIM10: (tissue enhanced, 2.7 nTPM)
- IGSF23: (group enriched, 22.9 nTPM)
- RASGEF1B: (tissue enhanced, 39.0 nTPM)
- MT1M: (tissue enhanced, 1516.9 nTPM)
- SEC14L2: (tissue enhanced, 227.8 nTPM)
- MPST: (tissue enhanced, 370.6 nTPM)
- MT1A: (tissue enhanced, 400.5 nTPM)
- GNE: (group enriched, 84.6 nTPM)
- ETNPPL: (group enriched, 178.6 nTPM)
- PANK1: (tissue enhanced, 103.0 nTPM)
- CYP3A7: (tissue enriched, 285.4 nTPM)
- APOE: (tissue enhanced, 6533.9 nTPM)
- IDNK: (tissue enhanced, 65.8 nTPM)
- OSGIN1: (tissue enriched, 149.7 nTPM)
- ASB9: (tissue enhanced, 16.3 nTPM)
- XDH: (group enriched, 64.0 nTPM)
- PLA2G12B: (tissue enhanced, 66.4 nTPM)
- PC: (tissue enhanced, 182.1 nTPM)
- MSRB1: (tissue enhanced, 255.1 nTPM)
- ITPR2: (tissue enhanced, 41.5 nTPM)
- GAMT: (tissue enhanced, 610.2 nTPM)
- MGAT4B: (tissue enhanced, 281.1 nTPM)
- ADRA1B: (tissue enhanced, 11.4 nTPM)
- CERS2: (tissue enhanced, 683.9 nTPM)
- GRTP1: (tissue enhanced, 77.9 nTPM)
- GLYCTK: (tissue enriched, 138.9 nTPM)
- BCKDHB: (tissue enhanced, 73.2 nTPM)
- IL1RAP: (tissue enriched, 210.8 nTPM)
- NR1H3: (tissue enhanced, 84.3 nTPM)
- ABCC6: (tissue enhanced, 82.0 nTPM)
- NIPSNAP1: (tissue enhanced, 272.7 nTPM)
- ELFN1: (tissue enhanced, 13.2 nTPM)
- MTARC1: (tissue enhanced, 79.5 nTPM)
- ALB: (tissue enriched, 198523.8 nTPM)
- ECHDC2: (tissue enhanced, 174.8 nTPM)
- ACAD11: (group enriched, 96.9 nTPM)
- SERPINC1: (tissue enriched, 4726.5 nTPM)
- PRSS53 (serine protease 53): (tissue enriched, 9.8 nTPM)
- TRPV1: (tissue enhanced, 21.8 nTPM)
- AKR7L: (group enriched, 34.7 nTPM)
- TM4SF4: (group enriched, 657.6 nTPM)
- SLC25A47: (tissue enriched, 508.8 nTPM)
- APOC4: (tissue enriched, 585.9 nTPM)
- MT1X: (tissue enhanced, 4654.0 nTPM)
- CCDC152: (tissue enriched, 125.8 nTPM)
- PNPLA3: (tissue enriched, 29.0 nTPM)
- LIPC: (tissue enriched, 159.9 nTPM)
- UNC93A: (group enriched, 13.1 nTPM)
- MOGAT2: (group enriched, 23.6 nTPM)
- STBD1: (tissue enhanced, 121.8 nTPM)
- LIME1: (tissue enriched, 258.7 nTPM)
- APOC4-APOC2: (tissue enriched, 1303.5 nTPM)
- DGAT2: (group enriched, 309.8 nTPM)
- RCAN1: (tissue enhanced, 239.5 nTPM)
- SERPINA6: (tissue enriched, 725.8 nTPM)
- RFPL4A: (tissue enhanced, 4.2 nTPM)
- THRSP: (tissue enhanced, 411.6 nTPM)
- C8G (complement C8 gamma chain): (tissue enriched, 522.4 nTPM)
- ALDH5A1 (aldehyde dehydrogenase 5 family member A1): (tissue enhanced, 92.3 nTPM)
- RIDA (reactive intermediate imine deaminase A): (group enriched, 1435.3 nTPM)
- SLC66A2: (tissue enhanced, 179.0 nTPM)
- MLXIPL: (tissue enriched, 546.1 nTPM)
- BCL3: (tissue enhanced, 168.5 nTPM)
- FST: (tissue enhanced, 66.8 nTPM)
- NSUN6: (tissue enhanced, 57.1 nTPM)
- CRP: (tissue enriched, 8524.7 nTPM)
- FAM20A: (tissue enhanced, 23.6 nTPM)
- CPEB3: (tissue enhanced, 30.1 nTPM)
- SLC30A1: (tissue enhanced, 80.5 nTPM)
- MET: (tissue enhanced, 40.1 nTPM)
- CXCL2: (tissue enriched, 537.4 nTPM)
- SOWAHB: (tissue enhanced, 17.9 nTPM)
- SDC2: (tissue enhanced, 430.0 nTPM)
- ACSL1 (acyl-CoA synthetase long chain family member 1): (tissue enhanced, 1068.9 nTPM)
- GAS2: (tissue enhanced, 37.0 nTPM)
- ACOT6: (tissue enhanced, 3.0 nTPM)
- GPAM: (tissue enhanced, 134.8 nTPM)
- GSTA1: (tissue enhanced, 2438.9 nTPM)
- SLC6A1: (group enriched, 82.4 nTPM)
- EPO: (tissue enriched, 34.4 nTPM)
- RUNDC3B: (tissue enhanced, 5.6 nTPM)
- HPN: (tissue enhanced, 849.7 nTPM)
- HSD17B2: (group enriched, 203.6 nTPM)
- GSTA2: (group enriched, 1924.8 nTPM)
- GNG5B: (tissue enhanced, 1.3 nTPM)
- ACAT2 (acetyl-CoA acetyltransferase 2): (tissue enhanced, 216.3 nTPM)
- ADRA1A: (tissue enhanced, 56.2 nTPM)
- AOX1: (group enriched, 833.2 nTPM)
- SLC6A13: (group enriched, 36.8 nTPM)
- ERRFI1 (ERBB receptor feedback inhibitor 1): (tissue enhanced, 695.4 nTPM)
- G6PC1: (group enriched, 253.6 nTPM)
- ASPG: (tissue enhanced, 142.8 nTPM)
- CYP26A1: (tissue enriched, 16.8 nTPM)
- ABCC2: (tissue enhanced, 113.8 nTPM)
- HMGCS1: (tissue enhanced, 364.9 nTPM)
- ALAD: (tissue enhanced, 196.1 nTPM)
- FAM9B: (tissue enhanced, 3.6 nTPM)
- SULT2A1: (tissue enriched, 1005.4 nTPM)
- F9: (tissue enriched, 659.1 nTPM)
- HAO2: (group enriched, 397.7 nTPM)
- HABP2: (tissue enriched, 408.9 nTPM)
- ALDOB: (group enriched, 10467.2 nTPM)
- FCN3 (ficolin 3): (group enriched, 260.7 nTPM)
- KYNU: (tissue enhanced, 82.6 nTPM)
- SERPING1: (tissue enhanced, 2454.0 nTPM)
- BOK: (tissue enhanced, 95.9 nTPM)
- OXER1: (tissue enriched, 56.4 nTPM)
- SLC43A1 (solute carrier family 43 member 1): (group enriched, 121.8 nTPM)
- LSR: (tissue enhanced, 138.5 nTPM)
- RAB43: (tissue enhanced, 44.2 nTPM)
- NR0B2 (nuclear receptor subfamily 0 group B member 2): (tissue enhanced, 140.3 nTPM)
- AFM: (tissue enriched, 898.8 nTPM)
- GLYATL1: (group enriched, 508.1 nTPM)
- H6PD: (tissue enhanced, 89.4 nTPM)
- PON3: (tissue enriched, 576.2 nTPM)
- LRAT: (tissue enhanced, 2.0 nTPM)
- PALM3: (tissue enhanced, 55.4 nTPM)
- RBKS: (tissue enhanced, 43.4 nTPM)
- PTMS: (tissue enhanced, 760.4 nTPM)
- FAH: (tissue enhanced, 282.9 nTPM)
- AGPAT2: (tissue enhanced, 426.9 nTPM)
- UPP2: (group enriched, 22.3 nTPM)
- MAGIX (MAGI family member, X-linked): (tissue enhanced, 19.0 nTPM)
- SLC22A25: (tissue enriched, 29.8 nTPM)
- FBP1: (tissue enhanced, 819.2 nTPM)
- C2: (tissue enriched, 454.7 nTPM)
- SLC31A1: (tissue enhanced, 100.5 nTPM)
- ACOX1: (tissue enhanced, 113.3 nTPM)
- AMACR: (tissue enhanced, 167.6 nTPM)
- SGK2: (tissue enhanced, 63.5 nTPM)
- ADHFE1: (tissue enhanced, 30.4 nTPM)
- OIT3: (tissue enriched, 103.6 nTPM)
- SLC16A2: (tissue enhanced, 38.1 nTPM)
- NR2F6: (tissue enhanced, 104.3 nTPM)
- APOA5 (apolipoprotein A5): (tissue enriched, 568.8 nTPM)
- AGTR1: (tissue enhanced, 90.3 nTPM)
- NNMT: (tissue enriched, 297.1 nTPM)
- AKR7A3: (tissue enhanced, 217.7 nTPM)
- PPP1R3G: (tissue enhanced, 6.0 nTPM)
- SLC5A6: (tissue enhanced, 96.2 nTPM)
- AMN: (group enriched, 55.2 nTPM)
- TLCD4: (tissue enriched, 121.5 nTPM)
- NAPRT: (tissue enhanced, 103.0 nTPM)
- TF: (group enriched, 7020.0 nTPM)
- HAL: (group enriched, 184.4 nTPM)
- FN1: (tissue enhanced, 1614.4 nTPM)
- CYP4A11: (group enriched, 794.7 nTPM)
- PXDC1: (tissue enhanced, 184.4 nTPM)
- FAM246C: (tissue enhanced, 1.0 nTPM)
- NBPF6 (NBPF member 6): (tissue enhanced, 2.6 nTPM)
- SLCO1B3: (tissue enriched, 247.7 nTPM)
- ACSS3: (tissue enhanced, 37.4 nTPM)
- CD4: (tissue enhanced, 143.1 nTPM)
- PRAMEF10: (tissue enriched, 2.1 nTPM)
- C1S: (tissue enriched, 2663.1 nTPM)
- CYP4V2: (tissue enhanced, 106.1 nTPM)
- SYT7: (tissue enhanced, 79.3 nTPM)
- CES2: (tissue enhanced, 323.2 nTPM)
- CYP2D6: (tissue enriched, 386.2 nTPM)
- CYP3A43: (tissue enriched, 38.6 nTPM)
- AHSG: (tissue enriched, 5439.8 nTPM)
- LPIN2: (tissue enhanced, 141.2 nTPM)
- ABCB4: (tissue enriched, 115.1 nTPM)
- DHTKD1: (tissue enhanced, 121.0 nTPM)
- HSD17B4 (hydroxysteroid 17-beta dehydrogenase 4): (tissue enhanced, 308.8 nTPM)
- ORM1 (orosomucoid 1): (tissue enriched, 42168.4 nTPM)
- ASPDH: (tissue enhanced, 129.1 nTPM)
- DDT: (tissue enhanced, 1021.2 nTPM)
- DNAJC12 (DnaJ heat shock protein family (Hsp40) member C12): (tissue enhanced, 63.1 nTPM)
- VTN: (tissue enriched, 5644.8 nTPM)
- GCHFR: (tissue enriched, 365.5 nTPM)
- OR4K17: (tissue enhanced, 5.3 nTPM)
- CYP51A1: (tissue enhanced, 188.9 nTPM)
- SNTB1: (tissue enhanced, 83.5 nTPM)
- FTCD: (tissue enriched, 914.3 nTPM)
- PDIA5: (tissue enhanced, 75.0 nTPM)
- SEC14L4: (tissue enhanced, 18.0 nTPM)
- CD1D: (tissue enhanced, 8.5 nTPM)
- MAT1A: (tissue enriched, 1259.5 nTPM)
- UROC1: (tissue enriched, 112.6 nTPM)
- FBXO17: (tissue enhanced, 70.5 nTPM)
- GCKR (glucokinase regulator): (tissue enriched, 133.0 nTPM)
- ALDH8A1: (group enriched, 231.1 nTPM)
- LGSN: (group enriched, 3.5 nTPM)
- MAN1A1: (tissue enhanced, 144.6 nTPM)
- DHODH: (tissue enriched, 58.8 nTPM)
- CYP3A4: (tissue enriched, 3367.1 nTPM)
- TMEM86B: (tissue enhanced, 47.0 nTPM)
- TMT1A: (tissue enhanced, 395.4 nTPM)
- SRD5A1: (tissue enhanced, 27.1 nTPM)
- CFB: (tissue enriched, 2370.8 nTPM)
- ADCY10: (group enriched, 5.7 nTPM)
- FAHD2A: (tissue enhanced, 107.6 nTPM)
- PRODH2: (group enriched, 187.9 nTPM)
- CFHR3: (tissue enriched, 366.8 nTPM)
- HPS5: (tissue enhanced, 32.8 nTPM)
- GGCX: (tissue enriched, 100.9 nTPM)
- GLUD2: (group enriched, 3.7 nTPM)
- ST3GAL6: (tissue enhanced, 39.3 nTPM)
- TAT: (tissue enriched, 1188.4 nTPM)
- MMP15: (tissue enhanced, 50.7 nTPM)
- CTXND1: (tissue enhanced, 8.7 nTPM)
- ADAMTS17: (tissue enhanced, 7.0 nTPM)
- RTKN: (tissue enhanced, 120.9 nTPM)
- HAAO: (tissue enriched, 276.6 nTPM)
- NAT2: (group enriched, 120.1 nTPM)
- GREM2: (tissue enhanced, 24.6 nTPM)
- C4A: (tissue enhanced, 341.8 nTPM)
- SDSL: (tissue enhanced, 102.4 nTPM)
- SLC10A5: (tissue enhanced, 10.6 nTPM)
- GATM: (group enriched, 2621.4 nTPM)
- TIGD2: (tissue enhanced, 20.7 nTPM)
- LACTB2: (tissue enhanced, 89.6 nTPM)
- SAA4: (tissue enriched, 2067.9 nTPM)
- LMNTD2: (tissue enhanced, 23.5 nTPM)
- ADK: (tissue enhanced, 141.2 nTPM)
- PHAF1: (tissue enhanced, 54.0 nTPM)
- HSD17B3 (hydroxysteroid 17-beta dehydrogenase 3): (tissue enhanced, 10.9 nTPM)
- CBS: (tissue enhanced, 177.4 nTPM)
- ABHD2 (abhydrolase domain containing 2, acylglycerol lipase): (tissue enhanced, 128.7 nTPM)
- FANCC: (tissue enhanced, 23.4 nTPM)
- CLDN1: (tissue enhanced, 289.7 nTPM)
- AGMO: (tissue enriched, 114.4 nTPM)
- NAGS: (group enriched, 49.0 nTPM)
- SHROOM1: (tissue enhanced, 112.0 nTPM)
- NPBWR1: (tissue enhanced, 2.4 nTPM)
- RAB17: (tissue enhanced, 123.1 nTPM)
- CYP1A2: (tissue enriched, 478.4 nTPM)
- PTGR1: (tissue enhanced, 555.5 nTPM)
- PROZ: (tissue enriched, 109.2 nTPM)
- APCS: (tissue enriched, 3389.4 nTPM)
- PCK1: (tissue enhanced, 643.7 nTPM)
- LRG1: (tissue enriched, 1004.2 nTPM)
- ADCY1: (group enriched, 17.8 nTPM)
- NR1H4: (tissue enhanced, 112.7 nTPM)
- SLC17A1: (group enriched, 46.2 nTPM)
- SLC38A4: (tissue enriched, 570.3 nTPM)
- PFKFB1: (group enriched, 49.7 nTPM)
- IDO2: (group enriched, 3.1 nTPM)
- PCYT2: (tissue enhanced, 163.1 nTPM)
- SORD: (tissue enhanced, 253.4 nTPM)
- GSTZ1: (tissue enriched, 245.7 nTPM)
- GRB14: (tissue enhanced, 29.1 nTPM)
- MYO1B: (tissue enhanced, 238.9 nTPM)
- ETFB (electron transfer flavoprotein subunit beta): (tissue enhanced, 489.9 nTPM)
- SRD5A2: (group enriched, 56.8 nTPM)
- ACOT4: (tissue enhanced, 15.6 nTPM)
- AMT: (tissue enhanced, 52.5 nTPM)
- ACKR2: (tissue enhanced, 8.8 nTPM)
- NIPAL1: (tissue enhanced, 15.1 nTPM)
- ABAT: (tissue enhanced, 323.2 nTPM)
- GBP7: (tissue enriched, 93.7 nTPM)
- CETP: (group enriched, 40.2 nTPM)
- ESPN: (tissue enhanced, 170.3 nTPM)
- COL18A1: (tissue enhanced, 547.3 nTPM)
- PROX1: (tissue enriched, 81.1 nTPM)
- UGT2A3: (group enriched, 12.5 nTPM)
- AGT: (tissue enriched, 1554.9 nTPM)
- MMAB: (tissue enhanced, 105.3 nTPM)
- GLS2: (tissue enriched, 191.6 nTPM)
- C1orf53: (tissue enhanced, 15.4 nTPM)
- UGT1A5: (tissue enhanced, 1.5 nTPM)
- C1orf226: (tissue enhanced, 20.8 nTPM)
- BTD: (tissue enhanced, 93.6 nTPM)
- GLT1D1: (tissue enhanced, 25.6 nTPM)
- BPHL: (tissue enhanced, 79.0 nTPM)
- XYLB: (tissue enhanced, 31.2 nTPM)
- SREBF1: (tissue enhanced, 113.9 nTPM)
- SLC39A14: (tissue enhanced, 515.9 nTPM)
- ECHS1: (tissue enhanced, 1285.7 nTPM)
- MPDZ: (tissue enhanced, 80.1 nTPM)
- SHMT2: (tissue enhanced, 222.9 nTPM)
- PIPOX (pipecolic acid and sarcosine oxidase): (group enriched, 473.5 nTPM)
- MIA2: (tissue enhanced, 126.3 nTPM)
- KDM8: (tissue enriched, 78.1 nTPM)
- DHRS4L2: (tissue enhanced, 122.6 nTPM)
- CYP4A22: (tissue enriched, 199.9 nTPM)
- FETUB: (tissue enriched, 219.3 nTPM)
- FTL: (tissue enhanced, 14257.7 nTPM)
- BCL2L10: (tissue enhanced, 9.2 nTPM)
- AGXT2: (group enriched, 115.4 nTPM)
- INHBE: (tissue enriched, 134.1 nTPM)
- PPP2R1B: (tissue enhanced, 152.7 nTPM)
- ADGRA3: (tissue enhanced, 54.5 nTPM)
- AMBP: (tissue enriched, 10227.4 nTPM)
- HNMT: (tissue enhanced, 229.7 nTPM)
- FMO3: (tissue enriched, 1050.2 nTPM)
- SLC25A1: (tissue enhanced, 206.9 nTPM)
- TFPI: (tissue enhanced, 254.3 nTPM)
- RARRES2 (retinoic acid receptor responder 2): (tissue enhanced, 2145.2 nTPM)
- F11: (tissue enriched, 227.2 nTPM)
- MST1: (tissue enriched, 864.2 nTPM)
- EBP (EBP cholestenol delta-isomerase): (tissue enhanced, 307.1 nTPM)
- IL27 (interleukin 27): (tissue enriched, 25.9 nTPM)
- ENSG00000244255: (tissue enhanced, 1.7 nTPM)
- MPPED1: (group enriched, 22.0 nTPM)
- ADH4: (tissue enriched, 4815.9 nTPM)
- RAPH1: (tissue enhanced, 57.5 nTPM)
- LY6E: (tissue enhanced, 616.3 nTPM)
- SULT1A2: (group enriched, 47.6 nTPM)
- DPYD (dihydropyrimidine dehydrogenase): (tissue enhanced, 64.0 nTPM)
- EBPL: (tissue enhanced, 92.8 nTPM)
- EVA1A: (tissue enriched, 178.5 nTPM)
- CACFD1: (tissue enhanced, 56.6 nTPM)
- FABP1: (group enriched, 12176.2 nTPM)
- AKR1C2: (tissue enhanced, 448.7 nTPM)
- EHHADH: (group enriched, 322.1 nTPM)
- C8A: (tissue enriched, 464.3 nTPM)
- PCTP: (tissue enhanced, 91.6 nTPM)
- HSD11B1: (tissue enriched, 904.9 nTPM)
- EPHX1: (tissue enhanced, 1594.1 nTPM)
- SLC26A1: (tissue enhanced, 17.4 nTPM)
- PGLYRP2: (tissue enriched, 241.7 nTPM)
- SPDYC: (tissue enhanced, 2.9 nTPM)
- AK4: (tissue enhanced, 95.6 nTPM)
- ITIH2: (tissue enriched, 2016.4 nTPM)
- PDXP: (group enriched, 72.4 nTPM)
- HSD17B6: (tissue enriched, 1686.3 nTPM)
- PLIN5: (tissue enhanced, 199.6 nTPM)
- CAT: (tissue enhanced, 1138.3 nTPM)
- KRTAP5-6: (group enriched, 2.9 nTPM)
- HSD17B7: (tissue enhanced, 64.5 nTPM)
- SERPINA5: (tissue enhanced, 734.5 nTPM)
- STIMATE-MUSTN1 (STIMATE-MUSTN1 readthrough): (tissue enhanced, 11.4 nTPM)
- GCGR: (group enriched, 167.2 nTPM)
- SLC38A3: (group enriched, 310.0 nTPM)
- GSDMB: (tissue enhanced, 54.4 nTPM)
- IL6R: (tissue enhanced, 58.5 nTPM)
- SLC25A42: (tissue enhanced, 76.0 nTPM)
- HMGCL: (tissue enhanced, 321.5 nTPM)
- HNF1A: (group enriched, 9.7 nTPM)
- SLC25A13: (tissue enriched, 140.4 nTPM)
- RAB26: (tissue enhanced, 51.4 nTPM)
- RCL1: (tissue enhanced, 229.4 nTPM)
- CUX2: (tissue enhanced, 19.7 nTPM)
- APOA2: (tissue enriched, 33506.8 nTPM)
- CREB3L3: (group enriched, 381.3 nTPM)
- HPX: (tissue enriched, 4942.7 nTPM)
- MTHFS (methenyltetrahydrofolate synthetase): (tissue enriched, 168.9 nTPM)
- MT1HL1: (tissue enhanced, 1.4 nTPM)
- C9 (complement C9): (tissue enriched, 1222.6 nTPM)
- ABLIM3: (tissue enhanced, 109.5 nTPM)
- SELENOO: (tissue enhanced, 26.5 nTPM)
- CYP4F12: (tissue enhanced, 41.4 nTPM)
- UGT2B15: (group enriched, 272.2 nTPM)
- APOC3: (tissue enriched, 28690.9 nTPM)
- AIG1: (tissue enhanced, 220.0 nTPM)
- SLC23A1: (group enriched, 21.3 nTPM)
- CDHR5: (group enriched, 129.1 nTPM)
- ACY3 (aminoacylase 3): (group enriched, 32.2 nTPM)
- THNSL1 (threonine synthase like 1): (tissue enhanced, 20.0 nTPM)
- LRRC28: (tissue enhanced, 44.0 nTPM)
- SARDH: (group enriched, 100.0 nTPM)
- CIAO2A (cytosolic iron-sulfur assembly component 2A): (tissue enhanced, 245.2 nTPM)
- CLDN14: (tissue enriched, 39.4 nTPM)
- ETFA: (tissue enhanced, 244.8 nTPM)
- SHBG (sex hormone binding globulin): (tissue enriched, 59.3 nTPM)
- ASGR1: (tissue enriched, 1142.4 nTPM)
- UPB1: (tissue enriched, 152.4 nTPM)
- CYP2A13: (tissue enriched, 1.9 nTPM)
- CD302: (tissue enhanced, 181.2 nTPM)
- GC: (tissue enriched, 7722.0 nTPM)
- PPP1R3B: (tissue enhanced, 135.4 nTPM)
- SLCO1A2: (tissue enhanced, 7.5 nTPM)
- ACADM: (tissue enhanced, 343.6 nTPM)
- ATP11C: (tissue enhanced, 45.4 nTPM)
- F12: (tissue enriched, 593.2 nTPM)
- OCEL1: (tissue enhanced, 75.7 nTPM)
- ETNK2: (tissue enhanced, 219.7 nTPM)
